Organism: Arabidopsis thaliana
Source: Gene Ontology annotations
Aspect: biological process
Evidence codes: IBA biological aspect of ancestor

Genes annotated directly (1):
- CYL1 (alpha-N-acetylglucosaminidase family / NAGLU family): involved in, IBA

GO term: heparin proteoglycan metabolic process
The chemical reactions and pathways involving heparin proteoglycans, which consist of a core protein linked to a heparin glycosaminoglycan. The heparin chain is composed of the repeating disaccharide unit beta-(1,4)-N-acetyl-D-glucosamine-alpha-(1,4)-hexuronic acid, the former being either sulfated or deacetylated on its amino group as well as sulfated on one of its hydroxyl groups, and the latter being e a mixture of sulfated and nonsulfated D-glucuronic and L-iduronic acids. Heparin is similar to heparan sulfate but it contains more N-sulfate and O-sulfate groups. Heparin proteoglycans are stored selectively in the secretory granules of mammalian mast cells.
Identifier: GO:0030202
Synonyms: heparin metabolism
Parent terms: is a proteoglycan metabolic process
